Organism: Homo sapiens
Source: Harmonizome dataset HMDB Metabolites of Enzymes
Set type: metabolite
Association: protein-metabolite associations by manual literature curation
Measurement: association by literature curation

Genes (34):
APOA1, APOA4, APOA5, APOB, APOC3, APOE, CD36, CEL, CES1, CETP, CPT1A, CPT1B, CPT2, DGAT1, DGAT2, LIPA, LIPC, LIPE, LIPF, LIPG, LPL, MGLL, MOGAT1, MOGAT2, MOGAT3,
MTTP, P4HB, PLB1, PNLIP, PNLIPRP1, PNLIPRP2, PNPLA3, PNPLA4, SLC27A1

Gene set: TG(15:0/20:4(5Z,8Z,11Z,14Z)/20:2n6)
Link: http://www.hmdb.ca/metabolites/HMDB43527
